# FOXI1 (forkhead box I1)

Organism: Homo sapiens
Source: ChEA3 tissue library, lung
Content: genes co-expressed with the factor in samples of this tissue

Co-expressed genes (300):
MSTN, CBLN2, GNAT3, TUBB2B, OLIG2, RGS21, HOXD13, UBE2QL1, DCAF12L1, TAS2R8, TAS2R42, RP11-434C1.4, POU2AF3, HELT, ZCCHC12, IGHVII-60-1, COL2A1, VCX, DMRT2, TAS2R38, TRPM5, ACTG1P22, TFAP2B, TAS1R3, GAL,
KRT28, HMGB3P10, UTS2R, PCDH19, AMY2A, HOXC5, DLX5, IRAG2, PARP1, AP002530.2, HMGN5, ZNF285BP, OR2H5P, ASCL2, H3-3A, MSX2, NMU, TMEM183AP1, LL0XNC01-240C2.1, RGS13, CDH22, CERS6, LRIT3, C22orf31, ADGRB2,
RP4-612B18.3, CDH24, RORB, AC017104.4, POU2AF2, AVIL, PDCL2, SEPHS1, PLEKHG5, SOX9, PIRT, PHB1P6, MREGP1, PITX2, RP4-597N16.1, HEPACAM2, CCSAP, H2BW1, POU2F3, EMILIN3, SRRM5, BMX, RP1-101K10.4, GBX1, RP11-1021O19.2,
YWHABP1, AL022345.7, AC009336.19, TBX1, FOXD4L1, HMGN1P13, RP11-488L18.6, HOXC10, ST8SIA2, DHX9, MTMR2, OR2T8, HNRNPA1, AP001331.1, PROX1, TAS2R10, RP11-834C11.12, KCNB2, POU4F3, RPS15AP36, TMSB15A, RP11-197B12.1, KCNIP4, CBX2, H2BW2,
PAK6, ADNP2, ZNF519P4, RP11-565J7.1, CBS, FOXD4L6, ESPN, PCDHB5, AK4P5, ABCC8, GPR62, AC090286.2, RBM38, CENPF, DBIP2, AL022345.10, PRB2, ANP32E, IGSF21, TMEFF2, MARCKSL1, LMNB1, APOBEC1, FDPSP8, MRPL40P1,
SOWAHA, HNRNPA0, TEX14BP, RAD21, B4GALNT4, SLC6A10P, PELI2, RP11-38J22.2, PHB1P5, RP11-66N11.6, MEX3A, ABCB10P1, CENPL, SPMIP10, KLHL29, SRP9, SMG7, AC117947.1, TXNDC16, CLCP2, AC018641.7, HOXC9, CADM4, HNRNPA3, ILF3,
CTD-2367A17.1, DCAF4L1, ANKRD63, RCC2, KCNQ4, GS1-304P7.1, HNRNPR, UBTF, ZKSCAN8P2, VN1R90P, VHLL, ENO1P4, RP11-734C14.2, AP002414.1, ARNT2, OR2H2, LRRN2, NUP160, TXNRD3, IPO9, COL27A1, CHAT, DYNC1I1, HDAC2, UBL4B,
LIN9, IL1RAPL2, ADAMTS3, FECH, ADAM1A, KIF1A, THAP12, AHCTF1, ZWINT, SNRPFP2, HMGB2, RP11-83M16.4, NUCKS1, SOSTDC1, DUX4L27, OR5G5P, BCL2, DLL1, HDAC9, TUBB, HMX1, RP11-640N20.6, GS1-304P7.2, HMX3, NSG1,
ZNF670, VASH2, RP11-325P15.1, DUSP9, KCNAB3, CNTF, SEC14L1, TDG, KCNH3, FREY1, DCP2, TMEM132D, VSTM5, TIGD3, HOXC11, GID8, ZNF664, OR11M1P, TPR, RASSF6, FAM169A, ALG1L11P, TET3, RP3-336K20__B.2, E2F3,
ZNF833P, KIF18B, MTA2, SEPTIN14P12, RP11-447H19.2, GPR156, RP11-460N20.7, TMEM106C, CFL1P8, RP11-108F13.2, RPL23AP81, RPL12P30, GRM2, TAF5L, PODXL2, HMGN1, TNFRSF25, ZFP42, FBXO5, SIX2, TLL1, HOXA9, PNN, FAM111B, CNR1,
TCF3, RP11-1167A19.6, GPR161, IVNS1ABP, STMN1, TMEM237, CSPG5, PHF13, OR2T33, NUP210, RP11-58A17.3, ANKRD34B, ATAD2, DIRAS1, BCL7A, ARID1A, RP5-1099C19.2, BCRP9, POU3F2, FEN1, GPR27, HNRNPF, FBN3, MYLK2, GTSE1,
CLPSL2, CCNJ, DSCC1, ZNF90P2, TRA2B, FOXD4L4, SERTAD4, SCML2, DDX55P1, C1orf115, AC005740.4, DESI2, SMC1A, NXPH4, CDK2, ADD2, AIF1L, CTD-2008P7.6, IGSF9, UCK1, RP11-481A20.4, GSTM3P1, CCKBR, DTL, EIF3LP3
